Malignant melanoma childhood
Homo sapiens, Enrichr library Rare Diseases GeneRIF ARCHS4 Predictions

Set type: genes associated with a disease
Resource: https://www.ncbi.nlm.nih.gov/gene/about-generif

Genes (200):
TIMP2, RAB32, HMCN1, WDFY1, TYRP1, TYR, SLC25A5, KDM5C, AFG3L2, PRPF8, NPC1, MITF, TFAP2A, CHD4, TRIP12, CD63, WDR81, BLTP2, WDR26, TBC1D7, LPGAT1, SLC45A2, AHCTF1, HMGXB3, NT5DC3,
LZTS1, FANCI, CLTC, PSEN2, TTYH3, HNRNPU, HPS4, TAOK2, RANBP2, MTMR2, TPR, GPNMB, ADAM10, EXOC3, CNOT1, DSTYK, ARHGEF11, PLOD3, MED13, SOX10, C10orf90, SUPT6H, USP24, PMEL, TRRAP,
IGF2R, MRE11, DAB2, GAPDHS, GLMP, UGGT1, RPTOR, MSC, ATP1A1, BMP2K, NPLOC4, MAGEC1, HERC2, BIRC7, NUP98, VAT1, CDK2, GNS, HUWE1, OSBPL9, MED15, PRKD3, GPR137B, ABCD1, DDB1,
ETV5, PLXNC1, ANAPC1, BCAN, MYO9B, CDH19, MYO5A, CYFIP1, USP22, HIRA, CANX, SLC16A6, SGK1, MCC, ASAH1, DYNC1H1, MMP17, RNF169, ST3GAL4, NUP153, INTS1, ARFGEF2, MTOR, TDRD12, INCENP,
SDCBP, CSPG4, P2RX7, SORT1, ARHGAP31, PHACTR1, NAGLU, FRG2DP, TRPM1, TNFRSF14, HMG20B, PRKDC, NCAPD2, CD81, ZFP91, CEP57, DNAJC13, SLC1A4, MELTF, SPAG5, CYTH3, CABLES1, CMTR1, MCM3AP, DMXL1,
PTTG1IP, FARP2, TRAK2, BEST1, HTT, FAM53B, TPCN2, RAB38, GSTP1, SLC24A5, XPO1, PACSIN2, SLC5A4, GPAT4, ARHGEF2, UAP1L1, SELENON, HEXA, PLEKHM2, NQO1, UHMK1, FMN1, OSTM1, DYNC2H1, KCNAB2,
ITPKB, TOPBP1, SLC4A2, TRAPPC10, LYST, UCN2, EIF4B, GPR161, SLC18B1, MLANA, AMDHD2, MIMS2, PIR, ABCB5, CTNNB1, DCT, NARS2, CLCN7, ADIPOR2, ZFYVE26, GCN1, BACE2, ALG8, ROPN1, TBC1D16,
ST6GALNAC2, SLC71A2, SEPTIN9, IGSF3, ANXA5, IPO8, CRTAP, LZTR1, SLC35F2, DIP2B, GMPR, ROPN1B, OSGIN1, FAM167B, TEX2, OCA2, GPR143, UBR4, MFSD12, TEKTIP1, HEATR1, NUP205, NAV2, PPP6R3, IPO7
